# developmental and epileptic encephalopathy 15

Organism: Xenopus laevis
Source: Alliance of Genome Resources disease annotations
Evidence codes: IEA electronic annotation

A developmental and epileptic encephalopathy that has material basis in homozygous or compound heterozygous mutation in the ST3GAL3 gene on chromosome 1p34.

Associated genes (1):
- st3gal3.S (ST3 beta-galactoside alpha-2,3-sialyltransferase 3 S homeolog): implicated via orthology, IEA based on ST3GAL3 (Hsa)

Identifier: DOID:0080414
Synonyms: DEE15; early infantile epileptic encephalopathy 15; EIEE15
Parent terms: is a early infantile epileptic encephalopathy; is a autosomal recessive disease; is a developmental and epileptic encephalopathy
